# infralimbic area

Organism: Mus musculus
Source: Alliance of Genome Resources curated wild-type expression
Aspect: anatomical structure

Genes expressed here (6):
- Lsamp (limbic system-associated membrane protein): (TS28, RNA in situ) PMID:24633737
- Elmo1 (engulfment and cell motility 1): (TS28, RNA in situ) PMID:31521773
- Dmrt2 (doublesex and mab-3 related transcription factor 2): (TS28, RNA in situ) PMID:41630050
- Elmo2 (engulfment and cell motility 2): (TS28, RNA in situ) PMID:31521773
- Casp3 (caspase 3): (TS28, immunohistochemistry) PMID:26961959
- Rbfox3 (RNA binding protein, fox-1 homolog (C. elegans) 3): (TS28, immunohistochemistry) PMID:26961959

Identifier: EMAPA:38071
Parent terms: is a neocortex region
